Organism: Homo sapiens
Source: HGNC gene groups

Members (5):
INHBC, INHA, INHBA, INHBB, INHBE

Gene group: Inhibin subunits (INH)
References: PMID:26884470.
Identifier: HGNC group 1662
Parent terms: subgroup of Transforming growth factor beta superfamily
